# transforming growth factor beta1 production

Organism: Gallus gallus
Source: Gene Ontology annotations
Aspect: biological process
Evidence codes: IEA electronic annotation

The appearance of transforming growth factor-beta1 due to biosynthesis or secretion following a cellular stimulus, resulting in an increase in its intracellular or extracellular levels.

Genes annotated directly (2):
- FOSL2 (FOS like 2, AP-1 transcription factor subunit): involved in, IEA
- JUN (Jun proto-oncogene, AP-1 transcription factor subunit): involved in, IEA

Identifier: GO:0032905
Synonyms: TGF-B1 production; TGFB1 production; transforming growth factor-beta1 production
Parent terms: is a transforming growth factor beta production
